# Favorable prognostic genes in Kidney Renal Papillary Cell Carcinoma (TCGA) (part 2 of 2)

Organism: Homo sapiens
Source: Human Protein Atlas

Genes, continued:
- MRPL54: (potential, p 6.62e-7)
- MRPL57: (potential, p 1.54e-4)
- MRPS18B: (potential, p 5.43e-4)
- MRPS2: (potential, p 4.54e-4)
- MRPS25: (potential, p 1.16e-6)
- MSLN: (potential, p 6.79e-4)
- MSRB2: (potential, p 6.76e-4)
- MT-ND5: (potential, p 1.36e-4)
- MTFMT (mitochondrial methionyl-tRNA formyltransferase): (potential, p 5.79e-4)
- MTFR1L: (potential, p 1.31e-12)
- MTHFSD: (potential, p 1.73e-5)
- MTIF3: (potential, p 2.96e-6)
- MTMR14: (potential, p 8.49e-4)
- MTMR6: (potential, p 5.59e-4)
- MTRES1: (potential, p 2.12e-4)
- MTRF1 (mitochondrial translation release factor 1): (potential, p 8.98e-4)
- MUL1: (potential, p 7.69e-4)
- MVP: (potential, p 4.01e-4)
- MXD4: (potential, p 8.27e-4)
- MYL3: (potential, p 2.25e-8)
- MYO5B: (potential, p 1.82e-4)
- MYOM3: (potential, p 2.20e-4)
- MYSM1: (potential, p 5.74e-4)
- N4BP2L2: (potential, p 5.66e-4)
- NAGS: (potential, p 6.19e-4)
- NAPA: (potential, p 1.85e-4)
- NAPRT: (potential, p 8.12e-4)
- NATD1: (potential, p 5.91e-4)
- NAXD: (potential, p 1.96e-9)
- NCAPH2: (potential, p 8.23e-4)
- NCBP3: (potential, p 4.49e-4)
- NCDN (neurochondrin): (potential, p 2.56e-4)
- NCKIPSD: (potential, p 2.28e-5)
- NDRG2: (potential, p 1.98e-5)
- NDUFA13: (potential, p 3.01e-4)
- NDUFA9: (potential, p 1.94e-4)
- NDUFB2: (potential, p 1.86e-4)
- NDUFB6: (potential, p 8.83e-5)
- NDUFB8: (potential, p 6.63e-4)
- NDUFC1: (potential, p 9.51e-5)
- NDUFS7: (potential, p 3.00e-4)
- NDUFS8: (potential, p 6.22e-6)
- NDUFV1: (potential, p 6.64e-5)
- NECAB1: (potential, p 6.45e-4)
- NEDD4L: (potential, p 2.69e-5)
- NEIL1 (nei like DNA glycosylase 1): (potential, p 7.59e-6)
- NEK11: (potential, p 7.56e-5)
- NEK8: (potential, p 8.91e-4)
- NEURL2: (potential, p 8.59e-4)
- NF2: (potential, p 1.21e-4)
- NFYC: (potential, p 6.19e-4)
- NHLRC3: (potential, p 1.47e-4)
- NHS (NHS actin remodeling regulator): (potential, p 5.60e-4)
- NICN1: (potential, p 2.15e-5)
- NINL: (potential, p 4.31e-5)
- NIPSNAP1: (potential, p 2.30e-5)
- NIPSNAP2: (potential, p 3.38e-4)
- NKAIN3: (potential, p 1.35e-4)
- NLRX1: (potential, p 5.12e-5)
- NME5: (potential, p 1.25e-4)
- NMNAT1: (potential, p 8.56e-7)
- NMRK1: (potential, p 2.99e-4)
- NOXA1 (NADPH oxidase activator 1): (potential, p 2.96e-5)
- NPEPL1: (potential, p 2.11e-4)
- NPR1: (potential, p 5.21e-5)
- NPR2: (potential, p 2.59e-4)
- NQO2: (potential, p 3.59e-4)
- NRDE2 (NRDE-2, necessary for RNA interference, domain containing): (potential, p 9.25e-4)
- NRL: (potential, p 1.77e-8)
- NSUN7: (potential, p 3.31e-4)
- NUDCD3 (NudC domain containing 3): (potential, p 3.15e-4)
- NUDT16: (potential, p 1.44e-4)
- NUDT18: (potential, p 8.44e-4)
- NUDT22: (potential, p 4.23e-5)
- NUDT6: (potential, p 9.23e-9)
- NUMB: (potential, p 6.75e-4)
- OCIAD2: (potential, p 2.26e-6)
- OGDH: (potential, p 8.90e-4)
- OGDHL: (potential, p 2.82e-5)
- OGFOD3: (potential, p 4.05e-4)
- OGG1: (potential, p 1.15e-4)
- OPA3 (outer mitochondrial membrane lipid metabolism regulator OPA3): (potential, p 1.61e-5)
- OPLAH (5-oxoprolinase, ATP-hydrolysing): (potential, p 4.21e-5)
- OSCP1: (potential, p 2.73e-4)
- OTOA (otoancorin): (potential, p 5.48e-4)
- OVOL1: (potential, p 1.84e-5)
- OXCT2 (3-oxoacid CoA-transferase 2): (potential, p 6.90e-4)
- OXNAD1: (potential, p 3.14e-4)
- P4HTM: (potential, p 2.86e-7)
- PACRG: (potential, p 4.14e-4)
- PACSIN3: (potential, p 1.32e-4)
- PAFAH2: (potential, p 3.26e-4)
- PANK1: (potential, p 9.95e-4)
- PARK7: (potential, p 9.00e-4)
- PARP3: (potential, p 5.91e-8)
- PATE4: (potential, p 4.60e-4)
- PCBD2: (potential, p 1.16e-5)
- PCCA: (potential, p 5.51e-8)
- PCCB: (potential, p 1.07e-4)
- PCP4: (potential, p 2.64e-6)
- PDE6B: (potential, p 6.96e-4)
- PDE7B: (potential, p 2.48e-4)
- PDHA1: (potential, p 6.01e-4)
- PDHB: (potential, p 1.52e-4)
- PDSS2: (potential, p 4.09e-4)
- PEBP1: (potential, p 1.31e-5)
- PER1: (potential, p 2.18e-4)
- PEX10: (potential, p 2.00e-4)
- PEX11G: (potential, p 8.63e-9)
- PEX14 (peroxisomal biogenesis factor 14): (potential, p 4.93e-5)
- PEX16: (potential, p 3.60e-4)
- PEX39: (potential, p 7.04e-6)
- PGAP4: (potential, p 3.14e-5)
- PGGHG: (potential, p 3.22e-4)
- PGPEP1: (potential, p 7.97e-5)
- PHF7: (potential, p 1.40e-5)
- PHYHD1: (potential, p 4.27e-9)
- PHYHIPL: (potential, p 1.78e-5)
- PIERCE1: (potential, p 5.21e-5)
- PIGR: (potential, p 5.37e-4)
- PIH1D2 (PIH1 domain containing 2): (potential, p 1.04e-6)
- PIK3CD: (potential, p 5.14e-5)
- PIN1 (peptidylprolyl cis/trans isomerase, NIMA-interacting 1): (potential, p 2.19e-4)
- PINK1: (potential, p 7.90e-4)
- PIP4P1: (potential, p 7.71e-4)
- PIP5K1B: (potential, p 4.60e-5)
- PITPNC1: (potential, p 4.75e-4)
- PJVK: (potential, p 2.62e-4)
- PKD2L1: (potential, p 9.09e-5)
- PKIG (cAMP-dependent protein kinase inhibitor gamma): (potential, p 2.69e-4)
- PLAAT3: (potential, p 1.53e-6)
- PLCH1: (potential, p 4.89e-4)
- PLEKHA7: (potential, p 5.92e-7)
- PLEKHB1: (potential, p 4.05e-4)
- PLEKHF2 (pleckstrin homology and FYVE domain containing 2): (potential, p 1.39e-4)
- PLEKHH1: (potential, p 4.55e-4)
- PLIN4: (potential, p 8.34e-4)
- PLPP7: (potential, p 5.00e-4)
- PMPCA: (potential, p 2.40e-4)
- PNPLA6: (potential, p 5.10e-5)
- PNPLA7: (potential, p 1.29e-11)
- POLR2E: (potential, p 1.11e-4)
- POU2AF3: (potential, p 7.40e-4)
- POU5F1B: (potential, p 1.41e-6)
- PPA2: (potential, p 7.94e-5)
- PPARGC1A: (potential, p 2.92e-5)
- PPCDC: (potential, p 9.00e-4)
- PPDPF (pancreatic progenitor cell differentiation and proliferation factor): (potential, p 5.21e-4)
- PPIP5K1: (potential, p 6.77e-5)
- PPM1E: (potential, p 3.16e-5)
- PPP1R26 (protein phosphatase 1 regulatory subunit 26): (potential, p 2.28e-4)
- PPP1R3G: (potential, p 7.00e-7)
- PPP2R1A: (potential, p 3.98e-4)
- PPP2R2D: (potential, p 4.41e-4)
- PPP2R3A: (potential, p 3.52e-5)
- PPP2R5B: (potential, p 7.49e-5)
- PPP6R2: (potential, p 1.99e-4)
- PRADC1: (potential, p 4.19e-6)
- PRAM1: (potential, p 4.37e-4)
- PRDM11: (potential, p 8.36e-4)
- PRDX2: (potential, p 1.13e-6)
- PRICKLE1: (potential, p 6.75e-4)
- PRKN: (potential, p 6.88e-7)
- PROCA1: (potential, p 1.25e-4)
- PROM1: (potential, p 2.33e-5)
- PRPF40B (pre-mRNA processing factor 40B): (potential, p 6.77e-4)
- PRR15L: (potential, p 6.68e-4)
- PRRG2 (proline rich and Gla domain 2): (potential, p 3.28e-4)
- PRRT3: (potential, p 3.80e-4)
- PRSS8: (potential, p 2.39e-4)
- PSKH1 (protein serine kinase H1): (potential, p 8.05e-6)
- PTBP2: (potential, p 4.11e-4)
- PTCD2: (potential, p 2.30e-4)
- PTCHD4: (potential, p 5.75e-7)
- PTGES2: (potential, p 1.05e-4)
- PTH1R: (potential, p 4.34e-4)
- PTN (pleiotrophin): (potential, p 9.80e-5)
- PTPA: (potential, p 9.12e-5)
- PTPN18: (potential, p 1.71e-4)
- PTRH1: (potential, p 8.48e-7)
- PXDC1: (potential, p 4.61e-4)
- PXMP4: (potential, p 5.92e-4)
- PYROXD2: (potential, p 3.72e-4)
- QDPR: (potential, p 4.53e-5)
- QRFPR: (potential, p 4.36e-4)
- RAB17 (RAB17, member RAS oncogene family): (potential, p 1.94e-6)
- RAB19: (potential, p 6.62e-5)
- RAB20: (potential, p 1.56e-4)
- RAB36: (potential, p 6.62e-4)
- RAB3A: (potential, p 3.55e-4)
- RAB3IP: (potential, p 8.78e-4)
- RABEP2: (potential, p 4.25e-6)
- RABL6: (potential, p 1.31e-4)
- RAG1: (potential, p 6.84e-4)
- RANBP6: (potential, p 2.34e-4)
- RASGEF1B: (potential, p 8.92e-7)
- RBM5: (potential, p 8.82e-4)
- RBP4: (potential, p 3.70e-6)
- RBPMS2: (potential, p 8.91e-5)
- RCBTB1: (potential, p 5.49e-4)
- RCBTB2: (potential, p 1.80e-5)
- RDH13 (retinol dehydrogenase 13): (potential, p 7.16e-7)
- RELL2 (RELT like 2): (potential, p 7.72e-5)
- REP15: (potential, p 2.82e-4)
- RETREG1: (potential, p 5.82e-4)
- RGL1: (potential, p 8.64e-4)
- RGN: (potential, p 1.44e-4)
- RGP1: (potential, p 6.35e-5)
- RGS12: (potential, p 1.63e-6)
- RHOA: (potential, p 3.33e-4)
- RHOT2: (potential, p 7.08e-7)
- RIC3: (potential, p 5.83e-4)
- RILPL2: (potential, p 2.47e-4)
- RIMS2: (potential, p 5.83e-7)
- RLN2: (potential, p 1.22e-6)
- RMDN2 (regulator of microtubule dynamics 2): (potential, p 2.51e-4)
- RMND5B: (potential, p 2.28e-6)
- RNF123: (potential, p 1.25e-4)
- RNF167 (ring finger protein 167): (potential, p 2.50e-5)
- RNPEPL1: (potential, p 6.09e-4)
- RPL39L: (potential, p 8.62e-4)
- RPP25: (potential, p 7.59e-5)
- RPRD1A (regulation of nuclear pre-mRNA domain containing 1A): (potential, p 3.57e-4)
- RPS6KA1: (potential, p 4.65e-6)
- RPS6KA2: (potential, p 4.40e-4)
- RPUSD2 (RNA pseudouridine synthase domain containing 2): (potential, p 6.49e-4)
- RSPH14: (potential, p 1.68e-7)
- RTN4IP1 (reticulon 4 interacting protein 1): (potential, p 3.39e-5)
- SACK1F: (potential, p 3.59e-5)
- SATB2: (potential, p 7.31e-4)
- SBF1: (potential, p 1.83e-4)
- SCAMP5: (potential, p 9.28e-5)
- SCEL: (potential, p 6.10e-4)
- SCMH1: (potential, p 1.81e-5)
- SCN1B: (potential, p 1.85e-4)
- SCRN2: (potential, p 3.92e-4)
- SDHA: (potential, p 1.56e-4)
- SDHAF1: (potential, p 2.61e-4)
- SDHAF4: (potential, p 1.59e-4)
- SDHB: (potential, p 2.00e-4)
- SDR39U1: (potential, p 4.67e-5)
- SECTM1 (secreted and transmembrane 1): (potential, p 2.01e-4)
- SENP8: (potential, p 9.40e-4)
- SERINC2: (potential, p 2.76e-6)
- SETDB2: (potential, p 7.32e-7)
- SFTPD: (potential, p 9.46e-6)
- SGSM2: (potential, p 9.33e-4)
- SH3GL2: (potential, p 6.55e-6)
- SHB: (potential, p 5.20e-4)
- SHMT1: (potential, p 7.19e-4)
- SHPK: (potential, p 3.41e-5)
- SIAE: (potential, p 1.03e-5)
- SIGIRR: (potential, p 6.80e-4)
- SIRT3: (potential, p 6.88e-5)
- SLC12A4: (potential, p 1.47e-4)
- SLC12A9: (potential, p 7.46e-4)
- SLC22A11 (solute carrier family 22 member 11): (potential, p 2.66e-4)
- SLC22A2: (potential, p 4.43e-8)
- SLC22A24: (potential, p 5.69e-6)
- SLC22A3: (potential, p 1.38e-4)
- SLC22A5: (potential, p 5.27e-5)
- SLC24A1: (potential, p 4.32e-6)
- SLC25A11: (potential, p 5.47e-7)
- SLC25A23: (potential, p 6.40e-4)
- SLC25A35: (potential, p 7.12e-6)
- SLC25A4: (potential, p 1.31e-6)
- SLC25A48: (potential, p 1.95e-8)
- SLC27A4: (potential, p 1.23e-4)
- SLC28A1: (potential, p 2.14e-4)
- SLC2A11: (potential, p 9.07e-10)
- SLC2A8: (potential, p 5.47e-4)
- SLC30A9 (solute carrier family 30 member 9): (potential, p 5.78e-4)
- SLC31A2: (potential, p 6.71e-4)
- SLC33A2: (potential, p 3.11e-4)
- SLC34A2: (potential, p 1.65e-6)
- SLC35A5: (potential, p 9.13e-4)
- SLC35E2B: (potential, p 4.46e-4)
- SLC37A4: (potential, p 1.16e-4)
- SLC39A13: (potential, p 1.40e-5)
- SLC39A8: (potential, p 2.78e-4)
- SLC3A1: (potential, p 1.19e-4)
- SLC41A3: (potential, p 4.76e-5)
- SLC5A1: (potential, p 1.39e-4)
- SLC5A8: (potential, p 2.73e-4)
- SLC6A13: (potential, p 6.58e-5)
- SLC6A20: (potential, p 7.90e-9)
- SMAGP: (potential, p 3.15e-4)
- SMPD1: (potential, p 1.02e-4)
- SMTNL2: (potential, p 5.88e-5)
- SNAP25: (potential, p 5.15e-4)
- SNPH: (potential, p 7.31e-5)
- SNRNP35: (potential, p 8.15e-4)
- SNRPN: (potential, p 3.41e-4)
- SPAG7: (potential, p 1.01e-4)
- SPATA18: (potential, p 7.31e-12)
- SPATA24: (potential, p 2.16e-4)
- SPATA33: (potential, p 3.85e-4)
- SPATA4: (potential, p 8.14e-4)
- SPATA7: (potential, p 2.07e-4)
- SPEF1: (potential, p 5.93e-6)
- SPG11 (SPG11 vesicle trafficking associated, spatacsin): (potential, p 7.29e-4)
- SPG7: (potential, p 1.01e-6)
- SPMIP4 (sperm microtubule inner protein 4): (potential, p 7.45e-4)
- SPON1: (potential, p 3.42e-4)
- SPON2: (potential, p 4.93e-4)
- SPRYD3: (potential, p 5.40e-4)
- SPRYD4: (potential, p 1.86e-4)
- SPSB3: (potential, p 1.54e-4)
- ST14: (potential, p 1.47e-7)
- STAC3: (potential, p 4.63e-5)
- STAP2: (potential, p 2.27e-4)
- STK32B: (potential, p 7.59e-6)
- STN1 (STN1 subunit of CST complex): (potential, p 8.28e-4)
- STOM (stomatin): (potential, p 1.84e-4)
- STOML1: (potential, p 4.79e-5)
- STUB1: (potential, p 5.41e-4)
- SUCLA2: (potential, p 3.05e-4)
- SUCLG2: (potential, p 7.56e-4)
- SULT1C4: (potential, p 4.76e-4)
- SUOX: (potential, p 4.45e-5)
- SURF1: (potential, p 1.16e-4)
- SWSAP1: (potential, p 2.20e-4)
- SYNE2: (potential, p 3.48e-4)
- SYNE4: (potential, p 7.72e-4)
- SYNGR1: (potential, p 4.80e-5)
- SYNGR3: (potential, p 2.66e-4)
- SYNJ2BP: (potential, p 9.76e-4)
- SYPL2: (potential, p 4.87e-7)
- TAB1: (potential, p 6.67e-6)
- TADA2B: (potential, p 2.65e-4)
- TAF6L: (potential, p 7.07e-4)
- TANGO2: (potential, p 3.21e-7)
- TBC1D13: (potential, p 9.60e-4)
- TBC1D17: (potential, p 6.93e-4)
- TBC1D22A (TBC1 domain family member 22A): (potential, p 1.39e-4)
- TBC1D4: (potential, p 5.92e-4)
- TCEA3: (potential, p 4.17e-4)
- TCF25: (potential, p 9.05e-6)
- TCTA: (potential, p 1.67e-7)
- TDRD3: (potential, p 1.24e-5)
- TECPR2: (potential, p 7.49e-4)
- TEF: (potential, p 1.77e-5)
- TEKT2: (potential, p 1.66e-4)
- TEX264: (potential, p 2.39e-4)
- THAP4: (potential, p 2.07e-5)
- THNSL2: (potential, p 2.45e-5)
- THTPA: (potential, p 1.63e-4)
- THYN1 (thymocyte nuclear protein 1): (potential, p 4.99e-4)
- TIMM21: (potential, p 5.55e-6)
- TINAGL1: (potential, p 2.29e-5)
- TK2 (thymidine kinase 2): (potential, p 3.64e-7)
- TM7SF2: (potential, p 8.57e-5)
- TMCO4: (potential, p 5.56e-5)
- TMED1: (potential, p 1.57e-4)
- TMEM107: (potential, p 1.86e-4)
- TMEM125: (potential, p 8.27e-5)
- TMEM126A: (potential, p 1.11e-4)
- TMEM129: (potential, p 1.53e-11)
- TMEM134: (potential, p 5.10e-5)
- TMEM143: (potential, p 2.70e-9)
- TMEM163: (potential, p 9.64e-4)
- TMEM171: (potential, p 1.05e-4)
- TMEM174: (potential, p 3.95e-4)
- TMEM175: (potential, p 7.32e-4)
- TMEM187: (potential, p 1.60e-4)
- TMEM203: (potential, p 1.19e-4)
- TMEM219: (potential, p 4.74e-6)
- TMEM222: (potential, p 1.48e-5)
- TMEM25 (transmembrane protein 25): (potential, p 1.80e-10)
- TMEM42: (potential, p 1.84e-4)
- TMEM71 (transmembrane protein 71): (potential, p 2.25e-4)
- TMEM82: (potential, p 1.08e-4)
- TMEM8B: (potential, p 8.81e-5)
- TMEM98 (transmembrane protein 98): (potential, p 4.27e-4)
- TMT1A: (potential, p 5.67e-5)
- TNFRSF10A: (potential, p 1.49e-4)
- TNFSF12: (potential, p 2.44e-4)
- TNFSF13: (potential, p 2.28e-7)
- TOLLIP: (potential, p 5.96e-4)
- TOM1L2 (target of myb1 like 2 membrane trafficking protein): (potential, p 4.74e-6)
- TOMM70: (potential, p 7.92e-4)
- TP53INP2: (potential, p 8.08e-6)
- TPCN1: (potential, p 3.64e-4)
- TPMT: (potential, p 5.64e-5)
- TRADD: (potential, p 2.44e-4)
- TRAPPC4: (potential, p 4.76e-5)
- TREH: (potential, p 1.25e-6)
- TRIM38: (potential, p 4.48e-4)
- TRIM41 (tripartite motif containing 41): (potential, p 2.99e-5)
- TRIM45: (potential, p 1.61e-4)
- TRIM55: (potential, p 7.04e-5)
- TRIM66: (potential, p 7.35e-5)
- TRIOBP: (potential, p 8.70e-4)
- TRIP6: (potential, p 1.41e-5)
- TRMT2B: (potential, p 3.67e-4)
- TRMT9B: (potential, p 5.68e-4)
- TRPM3: (potential, p 1.52e-4)
- TRPM4: (potential, p 4.08e-4)
- TRPT1: (potential, p 8.89e-8)
- TSGA10: (potential, p 1.38e-4)
- TST: (potential, p 1.90e-4)
- TTC12 (tetratricopeptide repeat domain 12): (potential, p 3.53e-4)
- TTC22 (tetratricopeptide repeat domain 22): (potential, p 1.52e-5)
- TUBGCP2: (potential, p 4.38e-4)
- TUBGCP6: (potential, p 1.30e-5)
- TUNAR: (potential, p 1.12e-4)
- TUSC2: (potential, p 4.98e-5)
- TXN2: (potential, p 1.98e-5)
- TXNL4A (thioredoxin like 4A): (potential, p 4.51e-4)
- TXNRD2: (potential, p 3.07e-6)
- UBE2D4: (potential, p 3.49e-4)
- UBL7: (potential, p 5.95e-4)
- UFSP2: (potential, p 5.33e-4)
- ULBP3: (potential, p 3.82e-4)
- ULK2: (potential, p 6.03e-4)
- ULK3: (potential, p 1.30e-4)
- UNC13B: (potential, p 6.90e-5)
- UPK1B: (potential, p 3.71e-6)
- UQCC5: (potential, p 5.12e-4)
- UQCR10: (potential, p 6.98e-4)
- UQCRC1: (potential, p 2.09e-4)
- UQCRFS1 (ubiquinol-cytochrome c reductase, Rieske iron-sulfur polypeptide 1): (potential, p 7.51e-4)
- URGCP: (potential, p 4.17e-5)
- URM1: (potential, p 3.85e-6)
- USH1C: (potential, p 1.55e-4)
- USP22: (potential, p 2.08e-4)
- USP4: (potential, p 1.54e-4)
- VAC14: (potential, p 1.76e-4)
- VAMP2: (potential, p 6.92e-5)
- VGLL4 (vestigial like family member 4): (potential, p 5.07e-4)
- VPS13D: (potential, p 3.09e-5)
- VPS18: (potential, p 9.00e-4)
- VPS37D: (potential, p 6.01e-5)
- VPS4A: (potential, p 9.79e-4)
- VPS9D1: (potential, p 4.19e-5)
- VSTM2L: (potential, p 2.39e-4)
- VTI1B: (potential, p 2.72e-6)
- VWA5A: (potential, p 7.50e-5)
- WDR13: (potential, p 7.89e-6)
- WDR31: (potential, p 2.14e-4)
- WDR37: (potential, p 1.72e-4)
- WDR6: (potential, p 5.09e-5)
- WDTC1: (potential, p 2.48e-5)
- WFDC5: (potential, p 4.19e-5)
- WIPI1: (potential, p 3.69e-4)
- WSCD1: (potential, p 6.93e-5)
- WWC1: (potential, p 5.86e-5)
- WWOX: (potential, p 1.71e-5)
- WWP2: (potential, p 2.63e-4)
- ZBED11: (potential, p 1.43e-4)
- ZBTB3: (potential, p 2.26e-4)
- ZCWPW2: (potential, p 4.04e-4)
- ZDHHC6: (potential, p 2.76e-4)
- ZDHHC7: (potential, p 7.19e-4)
- ZER1: (potential, p 7.24e-6)
- ZFAND2B: (potential, p 3.27e-4)
- ZFP3: (potential, p 4.92e-4)
- ZFP90: (potential, p 6.03e-4)
- ZFPM1: (potential, p 2.71e-5)
- ZKSCAN7: (potential, p 7.78e-4)
- ZMYND10: (potential, p 1.17e-5)
- ZMYND15: (potential, p 5.91e-5)
- ZNF132: (potential, p 4.75e-6)
- ZNF134: (potential, p 9.71e-4)
- ZNF135: (potential, p 4.05e-5)
- ZNF17: (potential, p 8.95e-4)
- ZNF18: (potential, p 6.51e-5)
- ZNF223: (potential, p 2.10e-4)
- ZNF226: (potential, p 1.86e-4)
- ZNF320: (potential, p 8.88e-4)
- ZNF331: (potential, p 6.51e-4)
- ZNF334: (potential, p 2.76e-5)
- ZNF385B: (potential, p 3.59e-4)
- ZNF397: (potential, p 3.39e-4)
- ZNF418: (potential, p 5.92e-4)
- ZNF426: (potential, p 6.50e-4)
- ZNF433: (potential, p 2.75e-5)
- ZNF443: (potential, p 7.69e-4)
- ZNF502: (potential, p 7.11e-4)
- ZNF524 (zinc finger protein 524): (potential, p 5.98e-4)
- ZNF549: (potential, p 2.93e-4)
- ZNF550: (potential, p 5.12e-4)
- ZNF563: (potential, p 5.77e-4)
- ZNF57: (potential, p 1.23e-5)
- ZNF589: (potential, p 8.11e-4)
- ZNF599: (potential, p 2.22e-4)
- ZNF671: (potential, p 3.33e-5)
- ZNF684: (potential, p 1.37e-5)
- ZNF69: (potential, p 4.65e-4)
- ZNF699: (potential, p 4.85e-4)
- ZNF717: (potential, p 6.87e-5)
- ZNF76: (potential, p 3.61e-6)
- ZNF763: (potential, p 6.43e-4)
- ZNF778: (potential, p 3.51e-4)
- ZNF784: (potential, p 2.68e-4)
- ZNF814: (potential, p 7.67e-4)
- ZNF844: (potential, p 4.79e-7)
- ZNF862: (potential, p 1.15e-4)
- ZNF875: (potential, p 8.48e-5)
- ZSCAN18: (potential, p 1.52e-6)
- ZSWIM1: (potential, p 6.95e-4)
- ZSWIM5: (potential, p 5.72e-4)
